Organism: Caenorhabditis elegans
Source: Alliance of Genome Resources curated wild-type expression

Genes expressed here (4):
- pha-1 (F-box domain-containing protein;FTH domain-containing protein): (Nematoda Life Stage, in situ reporter) PMID:7607088
- hlh-1 (Myoblast determination protein 1 homolog): (Nematoda Life Stage, RNA in situ) PMID:7607073
- pes-1 (Forkhead box protein pes-1): (Nematoda Life Stage, in situ reporter) PMID:8162851
- fkh-2 (Forkhead box protein fkh-2): (Nematoda Life Stage, in situ reporter) PMID:11044397

Structure: Dpapa
Embryonic cell of pedigree Dpapa.
Identifier: WBbt:0006128
Parent terms: is a body wall muscle cell from D lineage; is a embryonic cell; is a VMR
